# HB51 binding targets (part 2 of 3)

Organism: Arabidopsis thaliana
Source: Plant Cistrome DAP-seq (O'Malley et al. 2016)
Assay: DAP-seq on PCR-amplified, unmethylated leaf genomic DNA
Peaks: 22579
Target rule: peak summit from 1,000 bp upstream to 200 bp downstream of the gene start

Genes with a peak near their start, continued:
AT5G09976, BZIP60, AT4G01895, ASG3, AT3G18950, AT5G37550, AT3G12320, AT5G19221, LCR62, NAP57, AT1G09520, ESE2, ATK4, AT5G63940, AT5G41750, FOLB3, AT5G01880, AT1G60505, EXT4, MSI3, AT3G60540, AT5G08440, AT3G59800, WRKY46, AT4G02660,
AT3G26612, AT2G25310, AT3G32160, AT5G16040, DPMS1, AT1G57600, AT5G16200, AT3G51057, AT3G26010, AT1G51090, AT5G35460, CYP705A5, HY2, AT1G47410, LHCB3, AT1G78030, 5PTase14, RNR2A, AGL33, AT1G33811, AT3G01329, AT2G21725, AT4G32240, AT1G67250, AT1G62330,
TAF12, MIR172d, AT3G17225, AT4G15160, AT5G56020, KCS21, AT5G42110, NAS3, CYCP4;2, AT4G32342, WRKY67, AT3G12650, RLP44, ARASP, AT5G09620, YLS9, AT1G17340, AT5G50345, WRKY69, AT5G21378, LHT2, UVR8, AT3G43580, 5PTASE11, ICR1,
AT2G30460, DAZ2, AT1G23052, PIRL1, PDLP8, DRT100, AT3G17430, AT2G23110, AT2G25150, AT2G40520, AT4G09630, BIL4, AT5G27330, RAT5, AT5G60370, LDL1, TOR, TRM24, RIC3, SDR4, AT1G59950, AT4G26230, AT4G14730, SDH8, AT3G06620,
AT5G39570, AT5G64816, VAG2, AT2G44600, MIR159a, AT5G55505, AT5G38500, AT5G03830, AT2G23834, HST, NHO1, IDD12, AT4G37080, AT3G04560, MYB94, LCR61, AT1G24388, ATPI4K ALPHA, AT3G50150, AT1G57770, XTH8, AT5G11680, emb1138, AT2G16270, GATA12,
AT3G62820, AT4G02055, AT1G62660, AT5G58784, KEA2, AT1G21680, IQD24, AT1G80200, AT3G55590, AT1G02490, CSLB01, MLP423, AT4G33730, LCR76, AT1G62150, AT3G16560, AT4G32290, SNRK2.3, AT1G45545, NdhO, AT3G61723, CESA6, ZIP1, AT4G32970, KT1,
AT1G05380, AT4G02030, AT3G14855, TPX2, AT3G04330, AT3G28321, ABCC8, AT3G45840, AT1G50380, BSMT1, AT3G17780, AT2G18750, AT3G29034, AT5G24313, TKL, AT1G72250, bHLH115, AT2G22880, AT1G61640, RALF23, CDC2, AT2G34050, AT4G09930, AT3G52105, AT1G53120,
AT1G10586, AT2G30984, AT5G58390, ATJ6, AT1G65907, AT5G42740, AT1G32580, AT5G38212, AT1G03660, AT2G17680, PGR7, AT5G27606, NTRA, AT1G80040, AT5G53880, AT1G62950, AT5G06490, RAN1, LCR46, NTMC2T2.1, AT4G20210, AT4G32295, AT4G39470, AT5G09780, SVB,
AT4G10895, AT1G80180, AT3G29340, AT5G07580, AT5G41180, AT4G10390, AT1G61260, AT4G15970, MPK3, AT1G76550, AT3G29760, XTH15, AT1G52670, ALG10, AT1G36095, GATA11, MIR400, AT4G35080, AT1G77650, AT3G05270, ENT1, TT8, AT1G61660, AT4G13180, AT5G07230,
AT5G66050, ERCC1, ACO2, MAN2, AT1G22160, DML1, CAM4, SWEET1, AT1G12500, PIL6, HDG8, AT5G11910, AT2G01710, AT2G02720, AGC2-1, RID2, UMAMIT29, RGP1, HAE, AT5G56200, AT2G26340, COR413-PM2, AT2G19120, AT2G07120, AT1G19400,
CBL1, VPS11, RRP41, ANNAT4, AT5G62660, emb2184, ANL2, ABCC9, AT2G14690, AT5G53480, MYB11, UKL2, AT3G17740, AT4G30320, AT5G60022, IQD29, AT2G45720, AT4G36790, AT1G69860, AT3G09950, AT3G53294, AT4G05632, RABA5d, AT5G20447, SIP1,
AT3G21990, AT5G20030, AT1G47610, FUT9, CEP2, AT4G14300, DA1, AT2G26190, AT2G30810, GA2OX8, AT3G50590, AT5G14460, CID9, AT5G02140, AT1G18390, AT3G60490, MO1, MYB47, scpl2, AT2G29370, AT4G10870, AT2G47360, QWRF2, AT3G04780, REV1,
AT3G26445, HPT1, AT3G25130, EDA21, ACT2, AT1G60690, AT3G49960, AT4G18060, IQD5, AT3G21600, TEJ, AT1G52460, BRC1, AT5G23212, AT3G23750, AT1G43610, AT3G21690, RBL1, WAV2, AT1G23201, AT4G17765, AT2G45990, AT5G28470, AT1G76010, AT1G65481,
AT5G44150, AT5G59530, AT3G08570, THA2, ATUBC2-1, AT1G11540, AT1G77780, RPP27, AT1G62250, CYP705A33, TFL1, AT5G57340, PUR7, MES7, AT2G39920, AT3G11780, AT5G47030, AT5G10190, AT1G31090, AT1G56220, MNS3, ABCG42, AT2G36330, AT3G18060, AT3G45285,
HVA22D, AT3G59020, CYC3B, WRKY2, AT3G55566, HB28, AT5G54830, IAA12, LCR1, PHT4;3, BLH4, AT5G58410, PERK10, AT3G24530, VPS46.1, AT5G51055, AT3G01300, AT3G03870, AT3G04140, ASD2, UMAMIT46, AT1G52695, CKA1, AT2G48000, BRD4,
AT1G05170, AT5G25280, AT1G21510, AT5G16140, AT1G12938, AT5G42150, AT1G36675, AT3G45110, TLP11, AT1G01240, IDD2, AT5G44360, FAR8, ATZW10, AT4G26485, AT3G17770, PPR40, AT4G03728, AT2G35260, AT2G39870, AT2G03510, AT4G15990, AT3G28040, AT5G18510, AT5G49950,
AT5G62150, AT1G25550, AT1G21730, AT3G55920, INO, AT3G09140, AT3G04050, AT4G35940, AT1G06135, AT3G55420, AT1G15350, AT2G28780, AT5G60310, AT1G24440, AT4G16670, AT2G18330, GSTF10, ABCG22, AT4G09760, AT3G48900, ATPC1, AT2G03230, CCB4, ATI1, AT5G01290,
AT5G25920, HK5, ATCAD4, AT2G30700, FAR4, AT2G41050, AT3G45950, AT1G20520, AT1G42980, DPA4, AT1G31750, AT3G26240, ZIP8, AT1G47813, iqd9, RAP2.10, BOR4, AT2G18940, AT5G24820, AT4G17310, NRS/ER, AT2G18900, AT2G28870, ROT4, WRKY74,
NRT1.1, AT1G18820, HTA12, AT5G50361, AT2G20070, MIPS2, AT3G49520, ST4A, AT5G58920, NAS1, BG3, RLP30, AT4G04953, EMB1793, AT3G15940, AT2G36130, AT2G19360, AT1G49800, AT5G43455, AT4G02830, AT4G04630, ARL, PnsL4, AT5G15070, AT1G21395,
SAH7, AT1G63790, AT1G05970, AT1G56690, ACA3, AT1G71710, UMAMIT13, TI2, AT4G23590, AT2G22750, AT1G36960, AT2G46490, AT4G39900, AT1G01310, AT3G51050, AT2G44200, PEX6, PAL2, AT5G48660, AT3G48400, AT5G45170, AT1G37010, KAN3, AT4G22785, AT2G03200,
AT1G64470, AT3G06990, AT4G37225, RIC4, VIK, AT1G49750, AT4G11170, AT1G52325, AT5G07675, UGT84A4, AT5G16640, AT2G31410, AT1G47970, AT3G11773, AT4G26660, SIR, MLO4, AT3G22970, LZF1, AT2G04190, CAN, AT3G03240, AT5G01720, AIF1, AT2G14110,
MDAR1, PXN, SAG21, AT1G66460, MAKR6, AT1G78040, SLK2, ARP2, AT1G54880, AT1G55550, TRM33, AT4G09810, AT2G15320, AT4G31640, AT1G47317, MSR1, TO1, AT1G71810, AT4G02880, AT3G53235, AT2G41231, TIP1, AT1G43020, AT3G12965, GT2,
MYB96, AT3G49040, AT3G26934, SOS4, ACD11, AT1G79260, AT3G25700, AT3G47010, AT3G15640, AT5G15240, LBD16, AT3G14067, MCA1, MYB66, AXR3, AT3G46170, ALDH10A8, AT4G01740, AT1G68905, AT4G39840, AT1G17600, G18F, ALMT12, AT5G49530, AT5G06180,
AT5G14580, AT2G44090, mtLPD2, BCA4, AT2G34585, AT1G62490, CTL2, AT4G04200, PMD1, GSTU26, PR-1-LIKE, AT1G31940, AT3G62650, AT4G17453, AT5G45428, GAMMA-H2AX, AT3G16120, HYD1, AT4G37432, RGF7, AT1G63770, AT1G04670, RIC1, GME, QSOX2,
NHX3, AT3G15740, AT3G09380, AT2G39560, AT2G19582, AT4G37180, MAPKKK15, AT4G19760, AT1G22190, AT2G22060, DPE1, WRKY40, AT5G49250, AT3G60480, PPa4, AT2G46930, AT2G25990, LEA7, PH1, LBD39, AT5G26805, AT3G05860, NST1, PUB43, HYH,
AT3G51530, AT1G14260, RABA2D, AT1G55840, AT1G16480, AT1G60320, AT1G26515, MIR869, AT1G20280, UGT71C1, AT4G25780, AT4G01330, TCP20, AT4G31930, YUC3, AT2G27830, GH9A1, AT2G48080, AT3G10185, AT5G02230, AT1G30070, AT2G23755, ABCG39, LNG2, PPOX,
AT3G50800, AT4G01671, TTN7, ABCI12, AT5G49138, AT2G43420, AT4G40080, ABCG43, AT3G21120, AT3G53080, MCM9, AT5G63120, AT1G27670, KNAT3, AT2G39980, AT3G24420, AT5G02710, GATB, CRR7, GGPS3, AT1G06923, FTRA1, AT2G29930, AT5G64030, AT1G13160,
WNK3, AHL20, AT2G34355, AT3G59650, AT4G02630, AT5G11930, AT4G14290, GolS3, AT4G26130, AT1G34440, AT1G51830, NPG1, AT5G10560, AT3G61790, AtVEX1, BLH2, AT5G62780, AT2G23148, AT5G01075, AT2G28400, AT4G39404, AT1G28630, SRS, NPH3, AT1G07830,
AT1G71691, AT1G74070, EMB3010, AT1G50590, TIM44-2, AT4G14060, AT2G36780, AT1G41920, AT2G25312, AT1G53210, AT3G46500, AT1G28695, ENGase85B, POP2, CID7, AT4G08540, AT1G60630, AT4G01380, AT4G00390, AT3G15770, AT1G14930, APS4, BGLU22, AT5G59100, AT5G10625,
AT2G22530, AT5G04170, PPT2, AT3G52565, AT2G41000, AT2G37610, AT1G16860, LCR30, CRF11, AT2G16668, SWP, EGL3, RWP1, AT1G77145, U1.5, MPK1, INVH, AT4G11630, AT2G47550, AT1G09360, AT5G47620, AT4G24760, AT4G37480, RPT6A, ZIP11,
AT1G02350, ABP1, AT5G48370, EIL3, AT5G58820, AT1G76380, UMAMIT31, PTAC16, AT4G16470, MIR167a, WIT2, AT4G39720, AT5G49280, AT3G58510, AT3G24510, AT4G23820, FAF1, AT1G54920, AT2G24030, AT1G80910, AT1G62130, AT4G19410, ELF4-L2, AT3G12930, AT3G47020,
AT1G67590, AT5G64640, AT1G78020, AT1G31730, AT4G21640, AT2G30190, GLN1.3, AT5G14940, AT1G48698, AT1G22040, AT4G16880, AT3G26480, RTV1, AT1G63740, AT1G68780, AT4G18282, MYB105, IPP1, AT1G16800, AT1G11620, AT1G37007, AT2G41980, TRFL7, AT1G27880, AT4G00005,
MIR404, SK 11, AT5G56460, CYP706A5, AT3G43670, AT5G59480, PLL1, CYP96A4, AT5G42940, GR-RBP2, AT4G10910, AT4G21970, AT1G77680, AT2G30350, BTS, YSL3, AT2G38500, AT3G44780, AT3G42160, AT5G03500, AT4G10860, AT4G34695, AT5G61610, AT5G65370, AT4G00420,
AT4G11211, AT1G75760, AT3G23160, BGLU34, AT2G23920, AT2G25964, AT4G27840, LNG1, AT2G16890, AT1G30795, AT5G16420, AT5G19640, AT3G09505, MIR405a, PK3, AT4G29640, AT3G52960, AT5G19875, sks18, AT1G67910, TPS12, AT3G54400, AT4G15700, HSP81-3, ATERDJ3B,
RFO1, p24delta5, AT5G15270, AT5G56310, AT5G02700, CRY2, AT1G01630, Cand7, COBL6, AT2G47820, AT3G48380, CPD, PFS2, AT1G10350, AGP20, PTR2, AT1G43040, AT5G53380, COR314-TM2, AT5G25970, AT3G18773, DXPS1, AT3G21000, AT5G07322, AT1G31780,
AT4G09840, AT3G22040, MKK7, AT4G21216, PDK1, CPN20, AT4G12580, PIPK11, AT2G43620, GPX1, PUB15, SPL15, PGSIP8, PIRL5, AT5G12220, AT4G18070, AT5G46580, CAD9, NIP4;1, AT5G02240, AT1G76878, AT1G71140, G6PD5, FRO1, AT1G55805,
AT3G45470, AT5G45650, TET9, DER1, AT2G43890, GPX4, AT1G70270, OPR2, AT2G35310, AT1G61610, AT1G21940, AT3G16680, AT3G23360, F2KP, TPR1, AT3G10970, ARPC1A, EBS, UBQ10, SON1, HCF208, AT3G28790, AT1G70390, AT2G41480, TBL25,
ADT5, HVA22H, AT1G50660, AT5G46220, AT1G13940, ROT3, AT3G57157, LBD10, AT4G00560, AT3G48660, XTH16, scpl1, SKIP16, AT1G62500, AT5G08240, AT2G35170, RUXF, MYB52, AT5G46595, AT2G42425, AT2G30820, AT2G31690, scpl50, KCO2, AT5G66830,
AT2G05530, AT1G58400, XBAT32, ADF5, AT4G19460, TBL32, MRH6, MIR870, VAMP713, AT2G32030, ADR1-L3, AT4G17260, AT5G03700, AT2G31810, TOC64-III, AT5G15320, AT1G68600, AT5G24650, HAI3, BDG1, TEM1, CIA2, LEW3, AT5G33370, MYB37,
ERF71, AT1G61910, AT5G07020, SDIR1, AT1G49030, TBL14, AT5G17960, AT3G01085, AT4G18930, AT5G08200, AT5G06470, CYP71A19, PIPK10, AT5G09975, ATL4, AT1G33850, AT5G61660, AT1G75530, NDB2, AT2G16880, AT1G43765, ATN1, AT2G14390, AT4G23090, AT1G07210,
AT3G52480, AT1G35461, AT5G50090, AT3G44700, CES, AT1G09710, AT3G27210, AT2G38905, AT3G61678, NTMC2T6.2, AT4G14622, AT1G73820, AT3G24490, LBD37, AT5G43420, AT1G15530, RTFL3, AT1G19170, AT1G61700, CYSD1, AT2G40250, LOG5, AT4G08250, AT1G77992, AT5G04960,
AT5G12980, AT1G14550, GAMMA-TIP, AT1G49360, AT1G19376, FMO1, IRX14, AT3G22730, AT1G68860, AT4G05150, PAE2, AT5G35480, AT2G16460, AT3G43520, SYP71, AT2G21640, AT5G28000, AT5G45470, AT3G20490, AT1G42440, AT1G59722, AT4G30410, MIR858a, AT1G52330, EDA32,
NUDX15, AT5G23820, AT3G09010, AT5G23170, bZIP4, RIC2, PIRL7, ABCG9, AT5G57970, AT1G14180, VRN5, AAO2, AT3G05830, DOF4.3, CNX3, KINESIN-12B, GATA5, CRK25, AT2G12935, AHP2, AT4G34480, LRL1, HCF109, ABC4, RTFL6,
AT2G30362, AT4G30460, AT5G57060, AT2G44370, DFR, AT1G68160, AST91, AT1G54930, ATH9, CLE18, AT4G22610, AT4G19860, GSTU23, AT1G61353, ORP3B, IGMT2, GolS1, AT5G55125, AT1G74450, PIRL6, ROXY2, HB-7, RTFL13, AT1G33950, AT1G52440,
AT5G50410, AT2G33970, ALDH2B7, OCT5, AT5G13780, AT5G66560, AT4G23760, PIA1, GAMMA-VPE, AT5G10210, AT3G48600, CYP72A9, AT1G25320, AT2G44430, AT2G23672, AT1G18850, AT5G56075, FBP, TPPG, FT1, AT4G39672, C4H, AtS40-3, AT3G20820, TPPH,
AT2G03980, MSH7, MUM2, AT2G05220, PEPR1, AT4G15960, TBL27, YSL2, AT3G30778, AT3G19850, BSM, AT4G17900, EXO70F1, SAG20, AT5G07420, IPK1, AT2G15292, RCAR3, GSTU1, RGF9, DSEL, AT2G16520, AT2G25220, AT5G45475, AT5G41980,
AT3G32052, NDPK1, TSC10B, MIR864, AT1G70000, AT1G49960, AT3G22580, AT2G31218, EMB3135, CAD5, AT5G64710, AT1G28304, AT1G32190, SOT7, MAP1C, AT5G04840, FUT5, KT2, TS1, AT3G12760, APC10, AT3G44370, BTI3, AT3G03930, TRH1,
AT5G56770, AT1G13510, GH9B12, MGT1, POL, AT4G11990, AT2G10602, DFC, AT5G46100, PFT1, AT3G48860, AT1G33760, AT5G62110, CHX16, AT5G14350, ASP4, AT1G78070, AT1G14710, AT1G64300, AT1G05990, AT3G06145, SDH2-3, RXF26, AT2G42030, ASML2,
AT1G62290, AT2G04910, AT2G27940, AT3G52570, AT5G38950, PSK5, AT2G22070, AT3G62000, AT4G25410, AT5G54530, AT3G46658, AT1G08580, UGT78D1, AT5G57567, AT4G02110, BFN1, AT5G57570, PUT2, EIF4G, AT5G58900, AT3G62540, AT3G01250, AT5G05450, AT3G24513, AT4G05160,
AT3G22750, MYB21, ELM1, NAC052, AT4G22212, TAT3, FD3, AT5G59395, AT5G20970, FKBP15-1, MYB40, AT3G09730, WRKY49, AT3G47920, AT3G43590, RHD1, AGP7, AT2G29250, CYP71B37, AT5G48175, NIP5;1, AT1G64355, AT4G25610, AT5G01230, AT4G02100,
AT5G17820, ABCG20, AT1G64370, AT1G59550, AT5G22315, CYP86A8, AT1G66045, SPS2F, AT1G13607, AT3G07400, CYP705A13, AT3G51660, AT5G11830, PHT4;2, AT2G14846, AT4G26910, ERDL6, AT5G05400, NLP1, AT4G22513, AT5G16110, AT3G20370, MYB2, ARF11, AT5G28910,
AT1G43980, AGO4, AT3G58000, CYP94C1, PKT3, AT1G48390, AT1G61840, BCA3, AT4G36500, AT3G49320, AT1G52140, AT1G76280, AT4G19112, AT3G20155, AT5G55770, CYSC1, LOX2, USPL1, AT5G38020, APRR8, GSTU3, AT3G12835, TUB1, AT1G63010, DIN4,
AT1G64830, AT2G42485, AT4G30662, OBP3, AT3G10030, AT4G10540, AT3G21140, AT2G25790, IDL3, AT3G13370, AT3G15605, AT1G66720, STP4, AT5G46730, AT3G06770, AT5G44270, AT2G32140, NAMT1, RABA6a, MIR166d, DGK3, PAH1, AT5G51770, AT1G22250, AT4G22485,
ARC3, AT5G23640, ORP1D, AT3G44510, AT5G40300, TUB9, TOE3, CYP706A1, SOB5, AT4G20200, CLE2, AT3G55580, AT5G56560, AT2G23120, GRP14, AT1G66900, AT3G53830, AT1G78840, AT3G05545, AT3G45690, AT1G33890, AT1G75970, RPS5B, AT5G53960, APX1,
ACT1, AT5G17180, AT2G41475, GI, MDHAR, AT4G11550, JAZ1, AT3G08530, AT1G24405, emb1579, AT1G24062, SWEET2, AT4G14500, AT3G16850, AT2G33360, RUP2, AT4G14980, AT1G80580, PKL, UGT71C4, AT3G16370, AT5G35526, AT3G30300, AT4G10220, AT5G66590,
AT1G68850, AT3G15810, AT3G44783, FHY1, AT2G29040, TCL1, AT4G23540, LCR59, AT5G57040, TRM18, AT1G23980, RHA1B, AT3G31430, TLP9, AT4G25620, AT1G04810, AT1G10100, AT4G15710, AT2G33890, AT1G20500, LEP, PPAN, AT5G06800, AT1G14185, AT1G26773,
ATG12A, AT1G51290, SBP3, CYP76C2, BGLU18, AT1G62981, AT5G06380, LSH1, AT4G13840, AT5G44580, AT1G63210, AT4G14380, AT1G34220, AT1G09794, AT5G20740, QUL2, AT3G10035, ABCG28, AT2G32280, ATE2F2, AT3G62200, PIP2A, IAGLU, AT1G14630, MIR172c,
UMAMIT10, AT4G28703, AT3G19440, AT4G22940, WRKY23, NAC007, AT3G17750, AT3G13650, AT5G18400, AT5G32440, PUB25, NPGR1, AT5G33280, AT4G36550, AT1G25230, AT3G23180, APRR2, AT5G46620, AT1G61920, AT3G54240, AT5G57400, AT2G11910, AT3G23880, AT1G26710, AT4G29250,
AGP25, JAL34, SEX1, RPN8A, CIP4.1, AT3G54804, HEMG2, PGSIP4, AT4G23680, AT5G63130, U6-29, AT1G76810, AT5G14410, AT2G01330, EXPA9, VSP1, AT1G52560, AT4G11393, GATA26, AT3G45080, eIF6A, TBL15, AGL42, AT5G44000, ERD6,
AT3G62140, TBL9, AT1G75070, AT1G07450, BGLU27, NEK6, AT4G18650, SCAR4, AT4G01410, AT4G39580, PMEI1, AT4G22265, AT2G14520, AT5G18150, UBC23, AT4G36370, AT1G49010, AT5G48465, AT5G09461, AT3G19680, XYL4, AT2G43150, AT4G09560, AT1G48090, ICME-LIKE2,
DRD1, AT1G17630, LCR41, AT5G41612, GP ALPHA 1, RTFL20, DNMT2, XTH2, SQD2, AT-P4H-1, AT4G31875, AT1G22767, AT2G28310, AT3G62640, HSP101, AT1G19968, DRP4C, AT1G28375, AT2G35480, AT1G06980, GLYR1, AT5G39970, AT1G68040, HYR1, AT3G10815,
SRF6, AT3G51700, AT1G07485, MEE3, NPC5, AT1G44760, CASP1, AT1G53200, GPAT1, AT5G03310, CDT1, AT3G05000, PCR11, AT5G44265, AT3G24517, TBL6, AT1G58110, AT2G12646, AT5G48550, SNOR111, MIR170, EMB140, AT4G11610, AT1G19835, AT2G34530,
AT1G63850, AT2G36885, AT3G49230, HAT14, AT4G30260, AT2G38390, RTFL12, AT3G09320, AT5G19729, AT3G56390, LGT9, ACAT2, AT3G32040, PGDH, AT5G03980, AT5G18404, AT1G30800, AT1G02320, AT5G27690, AT1G52470, MIF2, AT5G35200, AT2G18200, AGL49, GT72B1,
OMTF3, ARV1, GTB1, AT5G35375, LCR6, RPL23AA, AT1G27020, AT3G15160, AAE2, AT1G10850, BSK2, AUG4, GH9B15, AT4G30150, AT1G20967, AT3G07910, AT4G11745, AT1G20135, AT1G31050, SKP2B, CBP20, PHV, AT2G29790, LCR23, AT4G30910,
AT5G65340, WRI4, AT1G51645, AT4G37250, AT1G20250, TCP4, GAPCP-1, RP1, AT1G65900, AT3G17570, IQD12, AT1G10770, AT1G80120, AT1G60730, AT2G27390, GH9C2, AT1G26090, AT2G24230, AT2G37440, AT5G14360, BLH8, Iqd4, PES2, PHT3;2, AT5G45030,
AT3G44704, NRPD1A, MYB45, AT1G10340, FRI, AT4G08370, AGL99, nMAT1, AT2G03550, AT5G61300, YY1, AT1G04330, NAS2, AT3G53910, CYP71A13, AT5G54148, AT4G08039, AT5G67550, AT3G10260, AT3G16660, AT3G44630, mtACP3, ACS10, AT2G23060, CYCD6;1,
AT1G16858, AT2G24755, PYL11, LAC12, ENODL14, AT4G32285, DL1D, MIR168a, AT1G70200, AT1G07750, TCH2, TET11, MIR165a, AT1G53039, AT5G11080, UMAMIT4, AT3G03730, AT1G52860, AT3G05640, AT4G36590, CYP715A1, AT3G59710, 5PTase12, AT3G61898, AT2G13150,
CCR1, AT2G04063, AT5G38090, AT1G57700, AT1G53635, AT1G31310, SBT3.12, ARFB1B, SESA4, UGT84A2, MT3, AT5G24050, AT1G70740, PRD3, AT3G28940, AT3G17230, SCRL10, AT2G22650, HMA3, AT1G29195, MAN1, CAX7, AT5G54630, AT4G18690, AT3G60200,
AT5G44840, AT1G08890, AT5G52130, AT4G01400, AT5G60335, ERL1, SPS1F, AT1G69526, AT2G40570, AT3G10510, AT4G16190, AT3G30320, AT2G34820, AT1G44020, AT2G17880, AT3G15860, AT5G17540, AT5G59490, AT3G22260, RLK902, MSL10, AUD1, CRA1, ATGRIP, AT4G32750,
AT2G03350, At17.1, HVA22E, CRK30, AT2G46890, AT5G03930, GSTF4, TPST, AT1G02670, AT5G22070, SRO1, MEF7, AT5G40530, IMP4, AT4G02410, AT1G49580, AT4G03290, SUV2, LBD35, CEF, CLE14, BGLU14, NAI1, AT1G58025, AT3G52530,
AT1G35180, EXO70H1, AT5G16590, AT1G45015, PHT4;1, AT2G39975, UMAMIT22, AT3G20890, AT3G13403, AT3G44980, HDG3, AT1G80500, AT5G58300, AT4G15150, CAM8, CPUORF47, AT3G17800, AUG2, AT1G22570, AT4G22490, AT4G38690, AT1G11175, BLH3, NDB3, AT5G19240,
AT4G24175, AT2G05500, CWINV2, AT3G43990, AT1G60760, AT5G25930, PBP1, AT2G41890, RBL15, RCN1, CHX15, AT5G50760, AT2G31740, LCR69, TAS3, AT3G15070, AT4G11970, HCF152, XTH24, AT3G62550, AT5G07770, AT1G29670, AT1G01500, MEE11, AT5G62910,
XPB2, AT3G60680, AT4G01865, AT2G23540, AT5G44920, AT3G46470, RL6, AT5G03660, AT4G22820, AT4G22730, AT1G70880, AT4G02910, AT5G44990, PLC1, AT3G58730, AT5G42140, AT3G29630, AT5G03435, AT1G14240, AT3G03280, AT5G50740, AT2G15025, AT3G03230, DND1, AT1G69520,
AT2G30270, BGAL7, NS1, AT5G03320, AT5G58520, PUM10, NHX2, OMT1, AT2G17787, AT3G49610, AT1G30760, AT4G01860, AT1G20925, AT2G15760, ICK6, AT1G08280, AT5G54340, AT1G63105, DOG1, AT1G04650, AGL62, AT5G21100, AST56, SCE1, AT3G43960,
AT2G21230, AT2G17300, AT1G71320, GA1, AT4G36850, AT5G23750, AT1G50630, AT3G25210, AT5G05710, ASG5, AT3G13670, AT3G55170, CYP705A21, AT2G04800, AT5G26630, IAA28, AT5G22990, MYB63, AT3G30540, AT1G26920, AT5G66815, HAC4, AT1G24060, AT1G45230, RKD3,
AT5G44690, KOB1, NF-YC13, AT2G30985, AT4G38545, AT1G66855, AT5G57035, YUC9, AT2G20080, MSS1, AT3G29036, AT3G26561, AT2G40720, AT5G20660, AT5G55140, XTH29, AT4G15520, IRX6, AT5G40690, SGT1B, AT5G48540, AT1G70680, RSH4, SKdZeta, AT1G14560,
AT5G26810, AT5G35995, AT3G15760, RABG3d, AT4G09850, AT4G26470, AT1G72880, HD1, AT1G54520, DTA2, BLH5, NF-YC10, AT4G39170, RFL1, RAN4, LBA1, HMA4, LCR55, AT5G16920, AT1G57777, AT3G01400, AT3G53190, SBE2.1, PUB29, MSBP1,
ARR11, AT2G21220, AT4G38550, CAM2, SPL9, AT5G21950, PPa1, PEPR2, EMB2758, AT4G29700, AT2G26695, AT1G74510, AT4G00905, AT1G53060, CK1, AT1G33470, AT1G48690, AT4G29620, Fes1B, AT3G44830, WNK1, AT1G67660, AT1G27100, AT5G10650, RL5,
AT1G77765, AT3G47543, DRB3, AT5G10370, PROPEP6, AT1G18130, PYD4, PAH2, LUL4, CER4, H2AXA, HIR1, AT2G05230, AT2G01160, DDI1, FKF1, AT1G66920, MIR164c, EMB1144, AT4G10490, AT1G16850, AT5G39220, WOX5, TIC, AT3G02960,
CYP705A9, RABA1b, BEH2, AT4G31480, ABCB14, AT5G48790, AT1G73066, GBSS1, AT5G09463, AT5G18990, AT1G15410, EXO70H5, AT5G37790, CRCK3, HSP91, AT2G19130, ORP4A, MVD1, AT5G33898, PTR3, AT3G10330, AT1G48960, GPS1, AT4G01890, AT3G05060,
AT1G28080, AT3G52460, AT5G24810, AT5G43620, AT5G05060, AT5G40310, PIS1, ZW9, AT3G05165, AT3G22620, AT1G62760, AT3G62270, AT1G70030, AT5G16800, AT1G75590, AT2G27360, PAP23, AT5G05650, MPK20, AT1G30280, AT1G28780, LACS6, SULTR1;3, MAPKKK14, KNATM,
AGL14, AT5G04386, AT2G15000, AT1G75730, AT5G64100, AT1G28030, AT5G19340, PPC4, AT3G23270, AT4G13220, AT2G16980, RGL2, AT4G23000, AT5G28642, AT1G11160, TUB2, AT4G00840, AT2G03780, GTG1, PIN8, BGLU25, AT5G28262, AT2G19780, AT1G18740, AT1G68930,
ATCHX1, BGLU32, PEN2, COR413-PM1, CLE21, AT3G03970, AT1G04780, AT1G33055, LHB1B2, AT3G15750, AT3G27870, AT1G09390, AT3G25716, AT5G44260, PDF2.5, NAC086, SULTR3;2, AT1G67480, MIR162b, AT5G57625, PRR3, AT4G17920, AT3G29190, AT1G52990, SERK5,
ATML1, PYD1, AT1G09421, AT1G52720, AT1G27595, AT2G29660, AAP2, AT1G03030, AT4G40050, AT3G50160, ACD2, BST1, EMB2247, HVA22F, AT1G73120, CYP96A13, AT4G22120, AT1G31710, AT5G58412, AT3G01230, AT2G46535, RK3, GDI1, PTM, AT1G31270,
AT5G45730, AT1G32720, AT2G01260, CAL, CAX5, AT5G61550, ATS3, LCR45, AT4G24275, AGO7, GSTU11, CHIA, UMAMIT3, AT4G19530, AT4G17670, AT5G43450, AT2G47530, AT2G46690, AT5G07410, AT4G14105, AT5G23840, AT5G57760, PGSIP1, AT4G26990, AT4G28940,
AT4G30760, AT1G10990, AT1G35617, ECA2, CYP710A1, AT3G20655, AT5G17210, SRP3, GRX480, BEH4, AGP12, MLO1, AT5G24316, AT5G18362, AT5G24260, KCO5, AT1G47765, AN3, EMF1, CRU2, AT1G43005, AT4G11190, AT4G24973, AT3G06660, AT3G44610,
PP2-A13, AT2G28680, AT3G25990, ASN2, AT3G24690, AT2G22420, PAP29, AT1G62420, NTMC2T4, AT4G28340, AT1G12015, AT2G17500, WRKY27, GAD, AT5G04030, AT3G07660, arpc2b, BEE2, LDOX, AT5G66211, AT2G02620, AT3G05280, SKU5, AT3G59940, AT2G32840,
AT1G78250, AT2G44120, AT3G46910, AT1G34270, AT1G56020, AT1G60900, AT1G74530, AT5G44970, LCD, BAP1, AT4G20250, RBL13, AT2G33830, BOP2, AT3G04270, AT1G11210, PAN, AT4G22580, ABCI19, AT4G13050, TPPI, AT1G07840, AT2G37910, PMP, AT1G29430,
AT3G63450, AT4G13505, AT5G59732, EP1, AT1G04390, AT2G37840, AT1G68920, ABCB6, REV3, AT5G37474, VPS2.2, AT2G15318, CYP96A8, RABC2b, AT3G02290, DGAT2, GLR3.3, SPPL3, AT1G08035, AT5G67540, AT1G22140, AT3G03550, FU, AT3G44070, AT3G27500,
SRF3, AT3G44170, AT1G69080, UMAMIT14, SCRL19, AT2G05812, AT4G27290, AT5G44574, AT5G01320, AT5G37730, AT1G34392, AT5G61510, ERF12, OLI2, GLYI4, AT4G04880, AT4G26060, EHD1, AT4G22320, AT5G23900, ACT12, AT2G47790, AT1G23670, AT3G51710, OVA6,
AT2G43160, AT5G53830, AT5G50170, AT1G70550, CYP82C4, FRS9, PAP3, AT1G60110, AT3G01890, XRI1, SUVR2, AT1G03220, AT2G23100, AT4G37235, UPS5, AT1G76590, GDU2, AT1G58150, AT5G22960, PIRL4, MMZ2, FRS1, AT2G35250, ACL5, AT2G15770,
NAP, AT4G07786, AT5G15710, AT2G31610, AT5G48730, AT5G41400, AT3G23171, AT1G69910, AT5G22355, AT1G56230, AT1G07650, MYC2, AT5G19070, AT3G23690, AT1G78150, CAM6, AT5G38750, AT1G24110, AT3G07600, AT5G42530, LECRKA4.1, Cand3, AL7, RLK, AT2G40980,
AT4G32510, MAP1B, AT3G49710, AT4G39190, BAS1, AT3G53930, AT1G02110, AT1G14470, AT4G26810, AT2G35820, CEP3, AT1G14010, AT3G50665, UGT74F2, AT3G08490, TPR3, PRT1, AT1G73400, AT5G56050, AT1G23205, BBX12, XTH7, NF-YC8, PGR5, AT1G35330,
PIL1, AT1G53600, ANN6, GID1B, AT5G53330, AT4G17680, AT2G33390, SHM1, AT2G36260, MEO, DEL1, AT1G48800, RBL4, AT1G27580, STI, RLP28, HDA7, AT3G29152, ATATH8, PEP, AT5G07571, MLP329, AT5G43930, AT1G21060, HTA11,
AT1G03740, TIM8, AT4G15770, AT5G55440, AT3G43490, AT3G50140, AT4G21170, GLR2.4, CYP81D11, AT4G15980, AT4G33980, SAP7, AT3G05110, emb2171, AT4G40085, AT5G24318, AGG3, AT5G60750, AT2G22890, AT4G00955, CRF4, AT1G05370, AT5G01800, CYCB2;1, AT1G09040,
AT4G29890, AT3G18280, AT5G26730, IDL5, TDT, AT2G29654, AT1G04000, AT4G29310, AT1G61667, AT3G08650, AT3G58020, AT1G68907, ARABIDILLO-1, LAG1, SCAMP3, AIR9, NEK1, AT4G09070, AT5G58510, ZCF37, AT4G11290, AT4G10700, AT1G78140, AT5G66430, AT5G15510,
AT3G62940, DTX1, AT2G02520, AT1G35400, TPPJ, AT1G52550, FDH, GLP5, AT2G16450, ALA3, AT3G42380, LBD14, DAG1, AT1G07300, AT3G13840, AT1G70518, AT2G24140, PAP15, PRR1, AT2G01023, NUDT20, AT4G07515, HCF106, AT2G46375, PRORP3,
AT5G51030, SCAMP5, AT4G29120, AT1G04200, AT3G61690, AT2G43720, MAPKKK20, ABCA7, SAUR21, AT2G39170, AT1G31040, G6PD3, RD22, AT1G57630, AT5G46140, AT3G19070, AT5G59660, SWEET11, TRM11, AT4G25020, RBL7, AT4G10660, OBE1, AT4G36140, AT-HSFA5,
AT4G08640, AT5G24600, PAI2, C/VIF1, AT5G65100, AT2G30230, YUC4, AT1G27070, AT2G16800, CYP82F1, AT5G64820, AT5G53320, AT5G39010, AT3G51200, PME3, AT5G59500, MSL4, PUX4, AT3G23633, HAT1, AT5G35970, PFK3, AT5G19760, AT4G17690, NINJA,
MIR2111b, HAB2, AT5G52800, AT4G05340, AT4G34380, SNRK2.1, NF-YA8, PP5.2, AT5G02000, AT3G07460, ABCD1, AT1G69650, SWEETIE, AT3G19940, AT3G54190, AT3G45070, PRP4, AT1G69580, CST, ACT4, AT3G28270, AT5G46650, AT1G73480, AT4G28260, AT2G43880

Family: HB
Product: homeobox 51
GEO sample: GSM1925336
